Set: GOBP_ANGIOTENSIN_MATURATION
Species: Mus musculus
Database: MSigDB 2026.2.Mm, GO biological process
Description: angiotensin maturation
Exact source: GO:0002003

Members (12):
Lvrn, Ace2, Atp6ap2, Prep, Ace3, Ace, Cpa3, Anpep, Mme, Ren1, Prcp, Enpep
